HS751T
Homo sapiens, Harmonizome dataset CCLE Cell Line Gene CNV Profiles

disease: lymphoma; Hodgkins disease (Cell Line Ontology, CLO_0004097)

Set type: cell line
Association: gene-cell line associations by copy number variation of gene across cell lines
Measurement: copy number variation by microarray

High copy number (7):
ADAMTS3, NSMCE4A, MOB1B, CAMK4, MANBA, ARNT, LRRC42

Low copy number (37):
CACNA1G, CCND3, RAB36, TSPAN11, AQP12B, AQP12A, CPLX1, CDH3, EIF4E3, LOC284395, SLC7A13, BEND5, LOC100422737, PTPRO, MIR3667HG, FAHD2B, GADL1, ARMC3, TMEM178B, SCARA5, SEMA5A, CMIP, TRIO, CAMTA1, TSPYL6,
CIMIP6, SYTL5, ALCAM, SBF2, MXI1, COL23A1, PRKCA, ACYP2, GCLC, TGFBR3, GALNT13, CST9L
